Resistance iModulon
Escherichia coli K-12 MG1655, iModulonDB, dataset precise815

Category: Membrane Homeostasis
Method: independent component analysis of an RNA expression compendium
Expression variance explained: 0.58%

Member genes:
- sgrT (b4662): putative inhibitor of the PtsG glucose transporter [Energy production and conversion]
- ykgS (b4688): CP4-6 prophage; protein YkgS [Function unknown]
- ykgL (b0295): uncharacterized protein YkgL
- ykgO (b4506): putative ribosomal protein [Translation, ribosomal structure and biogenesis]
- cspE (b0623): transcription antiterminator and regulator of RNA stability [Transcription]
- tatE (b0627): twin arginine protein translocation system - TatE protein [Intracellular trafficking, secretion, and vesicular transport]
- ybfA (b0699): DUF2517 domain-containing protein YbfA [Function unknown]
- cydX (b4515): cytochrome bd-I ubiquinol oxidase subunit CydX [Function unknown]
- acrZ (b0762): multidrug efflux pump accessory protein AcrZ [Intracellular trafficking, secretion, and vesicular transport]
- mntS (b4705): small protein MntS
- grxA (b0849): reduced glutaredoxin 1 [Post-translational modification, protein turnover,and chaperones]
- infA (b0884): translation initiation factor IF-1 [Translation, ribosomal structure and biogenesis]
- ycaR (b0917): UPF0434 family protein YcaR [Function unknown]
- rmf (b0953): ribosome modulation factor [Translation, ribosomal structure and biogenesis]
- gnsA (b4517): putative phosphatidylethanolamine synthesis regulator GnsA [Function unknown]
- yciY (b4595): uncharacterized protein YciY
- ynaJ (b1332): DUF2534 domain-containing protein YnaJ [Function unknown]
- ynbE (b1382): lipoprotein YnbE [Function unknown]
- sra (b1480): 30S ribosomal subunit protein S22 [Translation, ribosomal structure and biogenesis]
- gnsB (b1550): Qin prophage; protein GnsB [Function unknown]
- hokD (b1562): Qin prophage; toxic protein HokD [Function unknown]
- blr (b4409): beta-lactam resistance protein
- fumD (b1675): fumarase D [Function unknown]
- lpp (b1677): murein lipoprotein [Cell wall/membrane/envelope biogenesis]
- ydiH (b1685): protein YdiH [Function unknown]
- ydiE (b1705): PF10636 family protein YdiE [Inorganic ion transport and metabolism]
- yeaQ (b1795): PF04226 family protein YeaQ [Function unknown]
- yoaL (b4751): protein YoaL
- yobF (b1824): DUF2527 domain-containing protein YobF [Function unknown]
- mgrB (b1826): PhoQ kinase inhibitor [Function unknown]
- yecH (b1906): DUF2492 domain-containing protein YecH [Function unknown]
- yecF (b1915): DUF2594 domain-containing protein YecF [Function unknown]
- dsrB (b1952): protein DsrB [Function unknown]
- yehE (b2112): DUF2574 domain-containing protein YehE [Function unknown]
- yeiW (b4502): PF03692 putative metal-chelating domain-containing protein YeiW [Function unknown]
- torI (b4501): CPS-53 (KpLE1) prophage; prophage CPS-53 recombination directionality factor and response regulator inhibitor [Transcription]
- yfgG (b2504): protein YfgG [Function unknown]
- rseD (b4725): rpoE leader peptide
- yqaE (b2666): Pmp3 family protein [Function unknown]
- ygdI (b2809): DUF903 domain-containing lipoprotein YgdI [Cell wall/membrane/envelope biogenesis]
- ygdR (b2833): DUF903 domain-containing lipoprotein YgdR [Function unknown]
- yqiD (b4756): protein YqiD [Function unknown]
- glgS (b3049): surface composition regulator [Function unknown]
- yhaL (b3107): uncharacterized protein YhaL
- slyX (b3348): protein SlyX [Function unknown]
- yhfL (b3369): DUF4223 domain-containing lipoprotein YhfL [Function unknown]
- yhfU (b3378): DUF2620 domain-containing protein YhfU [Function unknown]
- yhjR (b3535): PF10945 family protein YhjR [Function unknown]
- cspA (b3556): cold shock protein CspA [Transcription]
- rpmH (b3703): 50S ribosomal subunit protein L34 [Translation, ribosomal structure and biogenesis]
- rhoL (b3782): rho operon leader peptide
- yjbJ (b4045): putative stress response protein [Function unknown]
- ecnB (b4411): bacteriolytic entericidin B lipoprotein [Function unknown]
- ytfK (b4217): DUF1107 domain-containing protein YtfK [Function unknown]
- pyrL (b4246): pyrBI operon leader peptide [Nucleotide transport and metabolism]
